Organism: Homo sapiens
Source: Enrichr library TRANSFAC and JASPAR PWMs
Set type: genes with a predicted binding motif of a transcription factor near the promoter
Resource: http://jaspar.genereg.net/html/DOWNLOAD/

Genes (1084):
RANBP17, TRMT9B, MYOCD, ETV1, KIF24, LRRC39, TESMIN, USP51, HAMP, SPATA17, SORT1, LRRC2, GPR183, ZNF71, KDM5C, ACAD9, DAP, PRKG1, CCDC39, SPACA5, NBPF15, CD74, ZNF320, TTC23, TPR,
ATP1B4, PASK, FUNDC2, CLEC17A, IDI2, IGSF1, MOCS2, NEK10, ARHGAP9, DHRS9, LAMTOR3, NECAB3, ZXDB, C2CD4D, SLC2A8, APOC2, ZBTB34, IFI27, C9orf163, PRPF31, AMBRA1, TES, LINC02914, AGO2, C16orf46,
PDYN, CLEC4A, ERN1, N4BP2L1, SERTAD2, ADRM1, PHF6, NGEF, TRPC1, SKA3, ST3GAL6, ACSL5, MUC7, FTHL17, AMPH, DIS3L, P3H1, GALNT3, PSMG4, MSH4, CPZ, AGFG2, C14orf180, WASHC5, LIMS1,
FOXK2, OR4A5, SF3B1, KIAA1958, CPNE9, KCNN4, ATAD1, GTPBP4, ZNF215, NRF1, A2ML1, SERPINB2, CEP164, CTAGE4, ZNF84, S100A4, BLOC1S4, RBM4, ORM1, XPR1, PPARGC1B, SWSAP1, TMEM132A, VCAM1, CENPS-CORT,
NBPF11, CFAP68, LILRB1, NLRP11, ATXN7L3B, TSC2, SLC26A8, LRRC23, TMEM177, ME3, CTBP2, TTPA, EVI5, CCNT2, PHC2, GDPD2, NEK9, RPS6KA1, SPOCD1, ACTRT1, KATNA1, TSLIG3C, RPN1, ACTR3C, NCAPG2,
SLC46A3, SC5D, EMX2, VPS8, PURA, AP5M1, ANKRD2, NAGA, SLC22A1, ZNF148, ADORA2B, BRS3, AADAC, CALHM6, CTNNA2, KIR2DL1, QRICH2, HPCAL4, C2orf78, ASRGL1, IGF1, SRSF2, CT45A5, CHRM2, FSCB,
LYVE1, GKAP1, HSD11B2, CNN3, SMG7, DTD2, LANCL3, KRT31, HNRNPUL1, ST8SIA1, CLEC10A, U2SURP, TGFBR2, THG1L, S100P, EMILIN1, AGPAT3, P4HA2, PARP2, DPP3, CSNK1E, SEMA3A, TMEM212, SRPK2, GJB5,
RBM11, DMD, ZBTB20, ESCO2, BARHL1, BFSP1, PTPRG, P2RY12, MYCN, TTK, BIN2, LGI3, ATP8B2, C3orf70, EIF2S1, TP53TG3, UGT2B7, HSDL1, QDPR, CAPRIN2, SLC9A9, SYNE1, TIGAR, LGALSL, MED20,
ANGPT2, SPZ1, KCTD18, FCAR, KLHL9, VAMP3, DMC1, PKN3, ENC1, GLMP, TAS2R5, WDR83, LRRC8B, CCL13, PRKAG2, SRBD1, TIMM50, WDR27, CCDC149, RFPL4B, MTIF3, EIF4G3, LYPD2, GPT, SRP68,
KLC2, NRIP3, TCF4, LINC03040, TMEM121, SYNE4, GAS7, KRTDAP, KIR2DL5A, STRAP, PIGU, CYP51A1, GPR61, GOLM1, RARA, KERA, METTL26, APCS, TTLL2, RXRB, MFSD8, RBM24, CUBN, ZBTB44, DYRK1A,
PI4K2B, METTL5, GCNT1, PDE1C, CTSF, AMIGO1, MAP7D1, MATN4, ZNF155, ACKR5, CLEC14A, MPV17L, INO80, WSCD2, EDNRB, LRRN4CL, C20orf144, WDSUB1, SYT2, ZNF624, TMEM255A, TUBA1B, CCDC25, RPL36A, PTPRD,
IL33R, KRT6B, LNP1, COG6, MEF2C, TNIP1, NECAB2, CYP2D6, LUZP2, FMO2, PPARD, SLC22A14, EPYC, CACNG1, FAM135A, BTBD7, LARP4B, ACTA2, SAGE1, SLC7A2, KRTAP4-5, COMMD7, RTL8A, IMPG2, ZNF470,
DIO2, SGSM3, ORM2, VAMP4, RNF144B, LASP1, INPP5J, MAGEB18, AKAP8, MGAM, ERH, ARHGAP24, GDA, SULT1A1, GRIA4, PIK3CA, SEC61A2, FABP7, SOBP, SLC17A4, EIF3A, CLBA1, TNXB, PLCH1, PSMA2,
SSUH2, POMK, LINGO4, LIMK2, TRIM41, BTN3A2, TCP11L2, CARD17P, PGBDF, XYLT1, EIF1, SYT12, MFAP4, BBS1, CATSPER1, IPO11, WHR1, CHMP5, CLEC6A, SEC63, CLTB, EPHA3, DNAAF11, INTS6L, C20orf96,
PTGER4, ZBTB2, NDUFV1, SRGAP1, NUP50, PHF7, OCRL, DUS4L, ZNF587, MOSMO, BBS2, OR2B3, TMEM61, SEPSECS, S100A12, ASIP, PYGB, BRAP, HPS1, MNX1, ANKFY1, LINGO2, SCAP, SYDE1, KRT23,
CSAG3, TTBK2, MIPEP, FAM9A, SLC39A11, BNIP5, TPPP2, MED4, ADGRF1, CCDC6, PAGE2B, RGS20, PIK3R1, NUP188, FHIP2B, BLVRB, SLC22A6, CWC25, TMEM144, MYLIP, TMEM9, TMEM38A, KPTN, SLC25A3, LRRC28,
CYB561D1, SMAD1, DPYSL3, KRT25, ZSCAN32, CNR1, TEX264, CBFA2T3, HEATR9, CFAP263, OSBPL6, SPATA2, CATSPERT, SLC25A34, PAGE2, TMEM233, ARHGEF7, ICE2, ELK4, PALLD, IVD, ZNF22-AS1, MBTD1, PDPR, NMNAT2,
CENATAC, SETD4, USP45, KCND2, MAP7, LRRC49, CPXCR1, B3GNT2, TRIOBP, NMUR2, NCALD, BPIFB4, SRXN1, CHD3, ZNF649, NR0B2, TSNAXIP1, DDX19B, NOD1, HOXB3, KYNU, SLC13A3, GALR2, PTCD3, ADCYAP1R1,
NECTIN1, SLC24A2, STXBP1, CYP4Z1, METTL4, CT45A1, ICMT, ARCN1, SUGP1, VGF, ALDH3B2, PDHA1, SLCO4C1, CNTN3, C3orf36, CENPS, GRAMD2B, PUDP, ACTBL2, ABHD12, SERPINE1, KIF16B, FPR3, MRPL55, EPCIP,
DNAJB3P, H1-7, TNMD, TTC29, TSPAN6, CEACAM8, WRAP53, TDRD3, GAPDHS, LIN54, SLC1A5, C14ORF181, FAM174B, HS3ST4, MYCL, DNAJB8, KCNK6, ACTG2, ADK, TP53TG3B, LOC653486, ATP4A, NABP2, LAMTOR5, FEZF1,
IBA57, FCMR, ZNF597, OTUD5, TWF1, SLA, IL6, ABHD14B, EML2, C1QL3, AIM2, CCR2, RIN3, KCNAB1, SLCO3A1, KLF12, SMAD3, YLPM1, SAMD7, NNMT, STC2, CCDC178, SLC25A21, SERPINA11, ZNF837,
RP2, RGS9, DKK3, ELAVL2, ARPC4-TTLL3, UBE3A, MTSS1, CAV1, SEC14L4, PGAP2, HHEX, TRDMT1, SELENOI, ARHGAP15, ZXDA, EFNA1, LPIN3, STXBP5L, MKNK1, CNN1, CAMK1G, MCTP2, PTP4A3, BUB3, PLEKHA5,
MAPRE1, TP53, DISC1, DIMT1, LRRC43, NAA30, ADAM18, DECR1, SIT1, MED12, TRAK1, DNAJB2, HMGB3, ZNF750, GRM6, IGLL5, OS9, DTNA, SPATC1L, VWC2L, LMLN, PPID, ZNF683, CALHM1, IFNK,
RRP1B, CYBB, TECRL, ZNF772, FOXD4L1, NTAQ1, NUP205, LIPE, SLC6A17, PAK6, ZBTB39, TPH2, SRY, RXFP3, NXF2, CSNK2B, ERP27, CYP27A1, UTP18, SRSF10, RESF1, IARS1, AK3, TMEM216, CEP63,
RAB8A, ATP1B2, HTR2A, RNF152, CLDN8, ASAP1, TTC31, DLL1, CMBL, LMO4, ATF7IP2, CCL8, GGH, DSEL, AURKB, CC2D1B, FUT8, ZNF235, CEACAM4, DNAH2, TNFRSF17, PHF13, PDC, GGCT, RPL36A-HNRNPH2,
C1QTNF7, INO80D, NRXN3, SCAI, EIF3L, RNLS, IQCF5, NELL2, TIMM44, STS, PPP3CB, TYSND1, MACIR, ZNF536, MAGEA11, TMC2, NSDHL, ATP2C2, TTLL12, AHDC1, NPAT, ITPRIPL1, MMP11, PABIR3, ZNF317,
MS4A1, FLAD1, ADARB2, SYT1, MGAT4A, KRT28, IFNA10, AKR1C1, MICU3, ABI3BP, POU5F1B, TFPI2, TMPRSS11E, KRTCAP2, ADAM23, IL19, SEPTIN5, RIF1, VCAN, NDE1, ACVRL1, TMEM231, CSTL1, CD2, ECHDC3,
AKAP19, CXCL17, PPFIA2, NR1I2, MTRNR2L9, DPP10, CUL9, YWHAZ, CBLN1, SLC7A7, AFG3L2, MED8, CAMKV, PCBP3, ATG16L1, MACROH2A1, DST, AMTN, AFF1, KMO, PMP22, LYN, MID1, HLA-DOB, IER5,
HNRNPAB, CSHL1, CYLD, GCDH, CDK4, IL12B, PRKDC, ARFGEF3, CADM2, RYR1, PHF3, AP1AR, GNPDA2, TMCO5A, PTCH2, TP73, FOXD4L4, PIK3C2A, SIRPA, XRCC5, GTPBP10, IRAK4, FUOM, RSPRY1, MROH7,
MX1, TRMT10B, PAIP2B, CAB39L, RND3, PARP9, ITIH1, IRGC, APLF, ORC4, DPY30, ZNF529, SZT2, EXOC6B, NSFL1C, BPNT1, SVBP, COQ5, TPI1, TMEM39A, ARFGAP3, IYD, YAE1, NRCAM, SLC39A7,
SRP19, TBR1, GPER1, SLC28A3, KCTD1, IGFL2, CT45A3, GPX5, POFUT3, MAGT1, AIFM3, SMC5, CTTNBP2, CCDC54, AGA, PKIB, ENHO, PCSK9, SGIP1, CHIT1, FHL1, ARL9, VEPH1, TRPM3, ANKEF1,
RNF115, SPP1, MTFR2, HMGCL, MARCHF11, OXGR1, ADD3, PAXX, TOMM40L, CSAG2, PPARG, RIN2, REG4, GFI1B, C4BPB, CCDC185, PPP2R5C, PSPH, RBFOX2, NMD3, PSMD13, RDH10, OSTM1, CSGALNACT1, GRM1,
NTN1, GC, SLC35G3, SLC35D4, ZBTB12, CHRNA2, KIAA0319, CRTC3, KIAA0825, ZBTB7C, VNN2, RBM39, KLF1, RUNX2, RABIF, C1QTNF2, HBE1, UBE2E1, CASP1, STATH, HEPH, SPA17, TSPEAR, SPRED2, NPFFR2,
ANKZF1, AKT1, PCDHA6, ZNF613, EIF3M, GNRH2, ATXN7L1, SEMA4G, CLDN14, CR2, DIRC1, DDX43, GLYATL1, DENND2C, UBIAD1, GPR160, DNAAF2, CFL2, KCNRG, FGFR4, FLJ44635, IL26, ZNF93, ANAPC16, GABRD,
RGS21, DRD3, MAGEA3, PLXNA4, ORC1, FOXP4, PRMT9, XKR7, APOA2, PCYOX1L, VAC14, LIPI, ASPH, SPATA45, SCN2A, PRKACB, AHR, MYH2, LIPF, SNRPE, PLAC8, NPVF, CFAP92, CNTNAP2, SPMIP10,
ZBTB17, YBX2, PLSCR2, PRPF3, EPB41L2, SORCS1, ACOT13, OGFOD3, TRAPPC5, GPR171, NDUFS1, ATP6V0D2, CAPSL, PTRHD1, PRMT5, FERD3L, FDX1, DUXA, TM4SF4, PYGO2, HRH1, SKP2, SHISAL2B, DOK5, ADAM28,
SLC22A10, APOL6, TIA1, CT45A2, KIR2DL4, UCHL3, ZDHHC15, CBR3, CHST11, PYCR3, TAS2R1, CYP2U1, FOXP2, PRR27, MMP12, PCK1, DHRS12, DPY19L1, OARD1, MAMDC4, ATAD2B, CTSG, NR2C1, FANCD2, BAG2,
TSC22D1, TCF12, YTHDF3, AGBL4, DNTT, TNP1, KRTAP10-2, CST9L, CACNG5, CCDC24, GLIPR1L1, DUSP10, TMSB15B, EHD4, EGFR, SH3BP5, GPR83, SEC61A1, HYOU1, DDI2, IGFBP5, FCGR1A, GMPS, CDH15, OCEL1,
FOXD4L5, NPTN, BEND2, BEST3, NAPSA, SCOC, GIMAP6, FAM168A, SMDT1, CHMP4A, MTHFD2L, DMXL1, WDR48, CCDC14, PGD, NOTO, SVIL, SLC7A6, PDZRN4, CHRNA9, RAB3IL1, BST1, SHOC1, DCTN6, MS4A7,
NRIP1, ECT2L, EAF2, SDCCAG8, SEZ6L, UTP20, CSDE1, CAVIN3, ZNF69, VSX2, PRICKLE1, GABRA6, SF3B6, TXNDC11, ZNF706, ATOH7, CDH5, ADAR, FMNL2, SLC38A6, UBE2W, SIAH2, HMG20B, COL3A1, SPTBN4,
CASP7, CAPN1, ARPC4, MCM9, TIMMDC1, SYNE2, ITPR2, FGD5, TNFRSF18, CD28, DRAP1, ALOX5AP, DNAH9, RCAN1, CCT6A, SETBP1, JSRP1, SECISBP2L, CTU1, PCDHGA2, KCNJ6, FBXO36, LMO2, NCEH1, MSMO1,
GABRR2, BMP8B, OASL, DCUN1D5, MOGAT1, SMCP, MYLK4, PLPP5, BDH1, FBXO2, DYNLT1, TRDN, SPAG9, VPS28, TIMM21, LCE6A, IL27RA, NAA11, PCSK2, JMY, MUCL1, SFMBT1, TMEM41A, CLPTM1, ROBO1,
ARF1, ALG1, LURAP1L, SLC7A1, SHKBP1, RAB30, LHX1, SPDYE3, CEACAM6, FBXO32, ECT2, MAPK14, CER1, TRAF4, NODAL, CCDC138, ALG13, NME4, H2BC11, KLRD1, SPRY1, NXF2B, BRD7, FOXRED2, IFRD1,
OR10H2, BTBD8, HDGFL1, SCGB1C1, MPDZ, RAB3B, SLC34A1, TOMM20L, MKLN1

Gene set: CRTC1 (human)
